Organism: Drosophila melanogaster
Source: FlyBase phenotype annotations (phenotypic class, or the anatomical structure affected)

Genes whose perturbation gives this phenotype (61):
- N (Notch): N<l1N-ts1> (heat sensitive) PMID:17157832; N<l1N-ts1> (heat sensitive) PMID:21246649; N<l1N-ts1> (heat sensitive) PMID:12781136
- stc (shuttle craft): stc<3> PMID:8524296; stc<3> (embryonic stage, maternal effect) PMID:9683743
- tup (tailup): tup<isl-1> (embryonic stage 16) PMID:15469973
- Gyc76C (Guanylyl cyclase at 76C): Gyc76C<L0090> PMID:15282266; Gyc76C<KG03723ex33> PMID:15282266; Gyc76C<KG03723ex173> PMID:15282266; 1 more
- Cyfip (Cytoplasmic FMR1 interacting protein): Cyfip<85.1> PMID:12818175; Cyfip<85.1> PMID:15385157
- put (punt): put<88> (heat sensitive) PMID:17119022
- Nrg (Neuroglian): Nrg<l7> PMID:24560702; Nrg<l10> PMID:24560702
- lola (longitudinals lacking): lola<g9> PMID:10479449; lola<e76> PMID:10479449; lola<5D2> PMID:10479449; 2 more
- chb (chromosome bows): chb<4> PMID:15207236
- otk (off-track): otk<3> PMID:11604138; otk<1> PMID:11604138
- Abl (Abl tyrosine kinase): Abl<1> PMID:10069335; Abl<2> PMID:15207236; Abl<2> PMID:10069335
- Mef2 (Myocyte enhancer factor 2): Mef2<22-21> PMID:10359699
- fend (forked end): fend<B23> (larval stage) PMID:11984842
- spen (split ends): spen<3> PMID:10704397; spen<5> PMID:10704397
- Sema2a (Semaphorin 2a): Sema2a<03474> PMID:9604933; Sema2a<03021> PMID:9604933; Sema2a<ex59> PMID:9604933
- Sema1a (Semaphorin 1a): Sema1a<k13702> (embryonic stage) PMID:9491983; Sema1a<k13702> PMID:11014819; Sema1a<unspecified> PMID:9875845; 2 more
- pbl (pebble): pbl<09645> PMID:23177958; pbl<KG07669> PMID:23177958; pbl<S008320> (embryonic stage) PMID:9409832
- Lar (Leukocyte-antigen-related-like): Lar<bypass> PMID:10069336; Lar<E55> PMID:9169841; Lar<5.5> PMID:10798395; 8 more
- EndoGI (Endonuclease G inhibitor): EndoGI<cwk> PMID:21055464
- sbr (small bristles): sbr<mgln> PMID:11779805; sbr<12> PMID:11779805; sbr<6> PMID:11779805; 1 more
- comm (commissureless): comm<5> PMID:9729493; comm<1> PMID:9729493
- Ptp99A (Protein tyrosine phosphatase 99A): Ptp99A<1> PMID:9169841
- p130CAS (p130CAS): p130CAS<NP4466> PMID:17537798
- grn (grain): grn<7L> PMID:22461564
- cher (cheerio): cher<c00273> (embryonic stage) PMID:21857973; cher<EPSΔ5> (embryonic stage) PMID:28894005; cher<1> (embryonic stage) PMID:21857973; 2 more
- Ptp52F (Protein tyrosine phosphatase 52F): Ptp52F<7.8.1> PMID:11684671; Ptp52F<18.3> PMID:11684671; Ptp52F<8.10.3> PMID:11684671
- vari (varicose): vari<327> (embryonic stage) PMID:28894005
- unc-5 (unc-5): unc-5<unspecified> PMID:16085495; unc-5<8> PMID:24560702
- Ten-m (Tenascin major): Ten-m<628> (embryonic stage) PMID:21857973; Ten-m<Δ510> (embryonic stage) PMID:21857973; Ten-m<Δ525> (embryonic stage) PMID:21857973; 3 more
- Ptp69D (Protein tyrosine phosphatase 69D): Ptp69D<11> PMID:12807778; Ptp69D<8ex25> PMID:9169841; Ptp69D<22> PMID:12807778; 17 more
- fra (frazzled): fra<4> PMID:9604933; fra<unspecified> PMID:16085495; fra<3> PMID:9604933
- chic (chickadee): chic<gdh-5> PMID:11257611; chic<221> PMID:11257611; chic<sand-1> PMID:11257611; 1 more
- gcm (glial cells missing): gcm<unspecified> PMID:12781136; gcm<1> PMID:11277403; gcm<ΔP1> PMID:11783993
- SCAR (SCAR): SCAR<Δ37> PMID:15385157
- beat-Ia (beaten path Ia): beat-Ia<2> PMID:8513498; beat-Ia<466> PMID:11714679; beat-Ia<1> PMID:8513498
- numb (numb): numb<1> (embryonic stage) PMID:39334829; numb<EY03852> (embryonic stage) PMID:39334829; numb<EY03840> (embryonic stage) PMID:39334829
- Ptp10D (Protein tyrosine phosphatase 10D): Ptp10D<1> PMID:11301252
- Hem (HEM-protein): Hem<03335> PMID:15385157
- side (sidestep): side<C137> (embryonic stage) PMID:16971470
- DAAM (Dishevelled Associated Activator of Morphogenesis): DAAM<Ex68> (embryonic stage) PMID:29487108
- HGTX (HGTX): HGTX<D25> (embryonic stage 16) PMID:15456721
- exex (extra-extra): exex<KK30> PMID:12123607
- eve (even skipped): eve<ΔRP2A> PMID:24560702; eve<unspecified> PMID:16085495; eve<3> PMID:24560702
- shot (short stop): shot<3> PMID:10648715; shot<3> PMID:11874915; shot<2> PMID:10648715
- ena (enabled): ena<GC8> PMID:10069336; ena<210> PMID:10069336; ena<GC1> PMID:10069336; 3 more
- tgo (tango): tgo<A1-42> PMID:21213301; tgo<C8> PMID:21213301
- babo (baboon): babo<32> PMID:17119022
- mew (multiple edematous wings): mew<M6> PMID:17537798
- Syx1A (Syntaxin 1A): Syx1A<Δ6> (embryonic stage) PMID:8978057; Syx1A<Δ229> (embryonic stage, maternal effect) PMID:8978057
- tok (tolkin): tok<Δ2-41> PMID:17119021
- Lim3 (Lim3): Lim3<6> (embryonic stage 16) PMID:15469973
- trn (tartan): trn<28.4> PMID:18817735
- trio (trio): trio<E4.1> PMID:10798397; trio<BX1B> PMID:10798395; trio<15B> PMID:10798395; 4 more
- zfh1 (Zn finger homeodomain 1): zfh1<5> PMID:16458285; zfh1<75.26> PMID:16458285
- aay (astray): aay<S042314> (embryonic stage) PMID:9409832
- pod1 (pod1 coronin): pod1<Δ96> PMID:12948445
- vvl (ventral veins lacking): vvl<dfr-B129> (embryonic stage 16) PMID:15469973
- PlexB (Plexin B): PlexB<KG00878> PMID:16672342
- ckn (caskin): ckn<A.R305Q> (embryonic stage) PMID:21430143; ckn<F.Q402stop> (embryonic stage) PMID:21430143; ckn<Y.A909V> (embryonic stage) PMID:21430143; 5 more
- if (inflated): if<k27e> PMID:17537798
- daw (dawdle): daw<Δ2> PMID:17119022; daw<3> PMID:17119022; daw<4> PMID:17119022; 2 more

Further genes annotated to more specific terms (29):
- 14-3-3epsilon (14-3-3epsilon)
- Abi (Abelson interacting protein)
- caps (capricious)
- Cdk5alpha (Cdk5 activator-like protein)
- dpr10 (defective proboscis extension response 10)
- foi (fear-of-intimacy)
- for (foraging)
- frac (faulty attraction)
- haf (hattifattener)
- kermit (kermit)
- LIMK1 (LIM domain kinase 1)
- Mical (Molecule interacting with CasL)
- mir-8 (mir-8 stem loop)
- Mmp1 (Matrix metalloproteinase 1)
- Mmp2 (Matrix metalloproteinase 2)
- Mp (Multiplexin)
- NetB (Netrin-B)
- nocte (no circadian temperature entrainment)
- NT1 (Neurotrophin 1)
- Oli (Olig family)
- Pka-R2 (Protein kinase, cAMP-dependent, regulatory subunit type 2)
- PlexA (Plexin A)
- repo (reversed polarity)
- RhoGAPp190 (Rho GTPase activating protein p190)
- SelR (Selenoprotein R)
- trol (terribly reduced optic lobes)
- tutl (turtle)
- Ubx (Ultrabithorax)
- unc-104 (uncoordinated-104)

Phenotype: larval intersegmental nerve
Larval nerve found in segments T1-A7 that has two roots, carrying fibers from the neuromere of the nerve and the immediately anterior neuromere (Campos-Ortega and Hartenstein, 1997). It exits the lateral ventral nerve cord in line with the anterior commissure and its proximal region shares a glial sheath with the segmental nerve (Campos-Ortega and Hartenstein, 1997). It extends further dorsally than the segmental nerve, innervating dorsal and lateral groups of muscles and sense organs (Campos-Ortega and Hartenstein, 1997).
Identifier: FBbt:00001997
Synonyms: anterior fascicle; ISN
Parent terms: is a nerve; part of larval peripheral nervous system
Child terms with annotated genes: larval mesothoracic intersegmental nerve (1); larval metathoracic intersegmental nerve (1); larval abdominal intersegmental nerve (50)
